Gene set: abnormal level of surface class i molecules
Species: Mus musculus (genes given as human orthologs)
Database: Harmonizome dataset MPO Gene-Phenotype Associations
Description: deviation from the normal concentration of major histocompatibility complex class I molecules expressed at the cell surface (Mammalian Phenotype Ontology, MP_0001839)
Link: http://www.informatics.jax.org/searches/Phat.cgi?id=MP:0001839
Set type: phenotype
Association: gene-phenotype associations from phenotyping studies of knockout mice
Measurement: association by various assays depending on phenotype

Genes (11):
NUP98, PSMB8, B2M, STAT2, ERAP1, STAT1, TPP2, TAP2, PRKDC, TAP1, TAPBP
